# positive regulation of skeletal muscle fiber development

Organism: Danio rerio
Source: Gene Ontology annotations
Aspect: biological process
Evidence codes: IBA biological aspect of ancestor

Any process that activates, maintains or increases the rate of skeletal muscle fiber development. Muscle fibers are formed by the maturation of myotubes. They can be classed as slow, intermediate/fast or fast.

Genes annotated directly (2):
- myf6 (myogenic factor 6): involved in, IBA
- myod1 (myogenic differentiation 1): involved in, IBA

Identifier: GO:0048743
Synonyms: positive regulation of skeletal muscle fibre development; positive regulation of skeletal myofiber development; positive regulation of skeletal myofibre development; up regulation of skeletal muscle fiber development; up-regulation of skeletal muscle fiber development; upregulation of skeletal muscle fiber development
Parent terms: is a positive regulation of cell development; is a positive regulation of skeletal muscle tissue development; is a regulation of skeletal muscle fiber development; is a positive regulation of striated muscle cell differentiation
Regulates: positively regulates skeletal muscle fiber development
